# core promoter sequence-specific DNA binding

Organism: Saccharomyces cerevisiae S288C
Source: Gene Ontology annotations
Aspect: molecular function
Evidence codes: IBA biological aspect of ancestor; IDA direct assay; IEA electronic annotation

Binding to a sequence of DNA that is part of a core promoter region. The core promoter is composed of the transcription start site and binding sites for the RNA polymerase and the basal transcription machinery. The transcribed region might be described as a gene, cistron, or operon.

Genes annotated directly (6):
- BDF2 (Bdf2p): enables, IDA PMID:17526728; IEA
- BDF1 (chromatin-binding protein BDF1): enables, IDA PMID:12620225; IDA PMID:17526728; IEA
- NCB2 (negative cofactor 2 transcription regulator complex subunit NCB2): enables, IDA PMID:18703679
- BUR6 (negative cofactor 2 transcription regulator complex subunit BUR6): enables, IDA PMID:18703679; IBA
- CAM1 (translation elongation factor EF1B gamma): enables, IDA (has input MXR1) PMID:12824466
- IXR1 (DNA-binding transcription repressor IXR1): enables, IDA PMID:29449612

Complexes and other annotated entities (2):
- General transcription factor complex TFIID: enables, IDA PMID:28918900
- RTG transcription factor complex: enables, IDA PMID:22956768

Further genes annotated to more specific terms (11):
TOA1, RRN11, TOA2, RIF1, SSN8, SRB4, RRN7, MED4, SRB5, SPT15, PGD1

Identifier: GO:0001046
Parent terms: is a transcription cis-regulatory region binding
Child terms with annotated genes: RNA polymerase II core promoter sequence-specific DNA binding (9); RNA polymerase I core promoter sequence-specific DNA binding (2)
